GO term: phosphatidylinositol transfer activity
Species: Sus scrofa
Database: Gene Ontology annotations
Description: Removes phosphatidylinositol from a membrane or a monolayer lipid particle, transports it through the aqueous phase while protected in a hydrophobic pocket, and brings it to an acceptor membrane or lipid particle.
Identifier: GO:0008526
Synonyms: phosphatidylinositol carrier activity
Parent terms: is a lipid transfer activity
Aspect: molecular function
Evidence codes: IBA biological aspect of ancestor; IEA electronic annotation

Genes annotated directly (1):
- C2CD2L (C2CD2 like): enables, IBA; IEA

Genes annotated directly: enables, IEA; IBA (5):
PITPNM2, PITPNM1, PITPNB, PITPNA, PITPNC1
